Magallana gigas: curated Gene Ontology annotations
Source: UniProt-GOA
Evidence codes: IDA direct assay; ISS sequence or structural similarity

regulation of muscle contraction (biological process, GO:0006937)
- Q95WY0 (Tropomyosin): involved in, ISS

extracellular region (cellular component, GO:0005576)
- lysoz (Lysozyme): located in, ISS
- A9XE49 (Interleukin 17-like protein): located in, ISS

ATP hydrolysis activity (molecular function, GO:0016887)
- O17320 (Actin): enables, ISS

double-stranded DNA binding (molecular function, GO:0003690)
- cGLR (Cyclic GMP-AMP synthase-like receptor): enables, IDA PMID:37379839

lysozyme activity (molecular function, GO:0003796)
- lysoz: enables, ISS

protein homodimerization activity (molecular function, GO:0042803)
- Q95WY0: enables, ISS
